mesoridazine
Homo sapiens, DrugCentral

Targets (15):
- CHRM1 (cholinergic receptor muscarinic 1): pKi 8; gpcr
- CHRM2 (cholinergic receptor muscarinic 2): pKi 7.824; gpcr
- CHRM3 (cholinergic receptor muscarinic 3): pKi 7.046; gpcr
- CHRM4 (cholinergic receptor muscarinic 4): pKi 7.721; gpcr
- CHRM5 (cholinergic receptor muscarinic 5): pKi 7.222; gpcr
- DRD1 (dopamine receptor D1): antagonist; pKi 6.99; gpcr
- DRD2 (dopamine receptor D2): antagonist; mechanism of action; pKi 7.724; gpcr
- DRD3 (dopamine receptor D3): pKi 8.585; gpcr
- DRD4 (dopamine receptor D4): pKi 8.041; gpcr
- HRH1 (histamine receptor H1): pKi 8.744; gpcr
- HTR1A (5-hydroxytryptamine receptor 1A): antagonist; pKi 6.98; gpcr
- HTR2A (5-hydroxytryptamine receptor 2A): antagonist; mechanism of action; pKi 8.125; gpcr
- HTR2C (5-hydroxytryptamine receptor 2C): pKi 6.804; gpcr
- HTR6 (5-hydroxytryptamine receptor 6): pKi 6.42; gpcr
- KCNH2 (potassium voltage-gated channel subfamily H member 2): pIC50 6.5; ion channel
